ventricular cardiac muscle tissue morphogenesis
Danio rerio, Gene Ontology annotations

The process in which the anatomical structures of cardiac ventricle muscle is generated and organized.

Identifier: GO:0055010
Synonyms: cardiac ventricle muscle morphogenesis; ventricular heart muscle morphogenesis
Parent terms: is a cardiac muscle tissue morphogenesis; part of cardiac ventricle morphogenesis; part of ventricular cardiac muscle tissue development
Child terms with annotated genes: left ventricular cardiac muscle tissue morphogenesis (1); ventricular trabecula myocardium morphogenesis (1); ventricular compact myocardium morphogenesis (1)
Aspect: biological process
Evidence codes: IMP mutant phenotype

Genes annotated directly (1):
- mybpc3 (myosin binding protein C3): acts upstream of or within, IMP PMID:25281569

Further genes annotated to more specific terms (3):
rbfox2, mstnb, klf2a
